# Hennekam lymphangiectasia-lymphedema syndrome

Organism: Homo sapiens
Source: DisGeNET, all sources
Class: Disease or Syndrome

Score 0.3 or more (3):
- CCBE1 (collagen and calcium binding EGF domains 1)
- FAT4 (FAT atypical cadherin 4)
- ADAMTS3 (ADAM metallopeptidase with thrombospondin type 1 motif 3)

Score below 0.1, mostly text-mined (3):
- CD36 (CD36 molecule (CD36 blood group))
- FAT1 (FAT atypical cadherin 1)
- VEGFC (vascular endothelial growth factor C)

UMLS: C0340834
